GO term: nuclear import signal receptor activity
Species: Macaca mulatta
Database: Gene Ontology annotations
Description: Combining with a nuclear import signal (NIS) on a cargo to be transported, to mediate transport of the cargo through the nuclear pore, from the cytoplasm to the nuclear lumen. The cargo can be either a RNA or a protein.
Identifier: GO:0061608
Parent terms: is a nucleocytoplasmic carrier activity
Aspect: molecular function
Evidence codes: IBA biological aspect of ancestor; IEA electronic annotation

Genes annotated directly: enables, IBA (7):
IPO8, NUTF2, IPO7, TNPO1, TNPO2, TNPO3, IPO11

Genes annotated directly: enables, IEA; IBA (4):
KPNA1 KPNA7 KPNA5 KPNA3

Genes annotated directly: enables, IBA; IEA (7):
KPNA2 IPO9 IPO5 IPO4 KPNA4 HIKESHI KPNB1

Genes annotated directly: enables, IEA (4):
TMCO6 KPNA6 IMP3 SNUPN
